# casp8

Organism: Homo sapiens
Source: Harmonizome dataset GeneRIF Biological Term Annotations
Set type: biological term
Association: gene-biological term associations from literature-supported statements describing functions of genes
Measurement: association by literature curation

caspase 8, apoptosis-related cysteine peptidase. This gene encodes a member of the cysteine-aspartic acid protease (caspase) family. Sequential activation of caspases plays a central role in the execution-phase of cell apoptosis. Caspases exist as inactive proenzymes composed of a prodomain, a large protease subunit, and a small protease subunit. Activation of caspases requires proteolytic processing at conserved internal aspartic residues to generate a heterodimeric enzyme consisting of the large and small subunits. This protein is involved in the programmed cell death induced by Fas and various apoptotic stimuli. The N-terminal FADD-like death effector domain of this protein suggests that it may interact with Fas-interacting protein FADD. This protein was detected in the insoluble fraction of the affected brain region from Huntington disease patients but not in those from normal controls, which implicated the role in neurodegenerative diseases. Many alternatively spliced transcript variants encoding different isoforms have been described, although not all variants have had their full-length sequences determined. [provided by RefSeq, Jul 2008] (NCBI Entrez Gene Database, 841)

Genes (32):
ALOX5 BAX BCAP31 BID BRCA1 BRCA2 CARD8 CASP10 CASP3 CASP5 CASP6 CASP7 CASP8 CASP9 CCND1 CFLAR COX6C COX7B FASLG GATA6 IFNG IL21 MGMT MTOR NFKB1
SCGB3A1 SERPINB5 TNFRSF10A TNFRSF10D TNFSF10 VHL ZNF154
